# oxidoreductase activity, acting on iron-sulfur proteins as donors, NAD or NADP as acceptor

Organism: Escherichia coli K-12
Source: Gene Ontology annotations
Aspect: molecular function
Evidence codes: IDA direct assay; IEA electronic annotation

Catalysis of an oxidation-reduction (redox) reaction in which an iron-sulfur protein acts as a hydrogen or electron donor and reduces NAD or NADP.

Genes annotated directly (1):
- norW (NADH:flavorubredoxin reductase): enables, IDA PMID:11123953; IEA

Further genes annotated to more specific terms (2):
- fpr (flavodoxin/ferredoxin-NADP(+) reductase)
- hcaD (putative 3-phenylpropionate/cinnamate dioxygenase ferredoxin reductase subunit)

Identifier: GO:0016731
Parent terms: is a oxidoreductase activity, acting on iron-sulfur proteins as donors
Child terms with annotated genes: ferredoxin-[NAD(P)H] reductase activity (2); rubredoxin-NAD(P)H reductase activity (1)
